Organism: Mus musculus
Source: MSigDB 2026.2.Mm, GO molecular function

Members (12):
- Gpr83 (G protein-coupled receptor 83)
- Npy1r (neuropeptide Y receptor Y1)
- Npy2r (neuropeptide Y receptor Y2)
- Npy4r (neuropeptide Y receptor Y4)
- Npy5r (neuropeptide Y receptor Y5)
- Npy6r (neuropeptide Y receptor Y6)
- Pgr15l (G protein-coupled receptor 15-like)
- Prlhr (prolactin releasing hormone receptor)
- Prokr1 (prokineticin receptor 1)
- Prokr2 (prokineticin receptor 2)
- Qrfpr (pyroglutamylated RFamide peptide receptor)
- Qrfprl (pyroglutamylated RFamide peptide receptor like)

Gene set: GOMF_NEUROPEPTIDE_Y_RECEPTOR_ACTIVITY
neuropeptide Y receptor activity
Exact source: GO:0004983
